Organism: Schizosaccharomyces pombe
Source: PomBase single-locus phenotype annotations

Genes whose perturbation gives this phenotype (6):
- ncs1 (calcium-binding protein): ncs1delta (deletion, cell growth assay) PMID:14722091
- rpb1 (DNA-directed RNA polymerase II subunit Rpb1): rpb1-P986S (amino_acid_mutation, Not assayed or wild type, Flow cytometry data) PMID:9645434
- mcm2 (MCM DNA helicase complex subunit Mcm2): cdc19-P1 (amino_acid_mutation, Not assayed or wild type, Other) PMID:9914167
- stm1 (G-protein-coupled receptor Stm1): stm1+ (wild_type, Overexpression, Flow cytometry data) PMID:17346842; stm1+ (wild_type, Overexpression, cell growth assay) PMID:17346842
- ned1 (lipin, phosphatidate phosphatase Ned1): ned1-1 (amino_acid_mutation, Not assayed or wild type, cell growth assay) PMID:12376568
- tht1 (nuclear membrane protein Tht1): tht1-1 (partial_amino_acid_deletion, Not assayed or wild type, microscopy) PMID:9442101

Further genes annotated to more specific terms (1):
rad8

Phenotype: increased haploidization
A cell phenotype in which non-sporulating diploid cells become haploid, without undergoing meiosis, at a higher frequency than normal.
Identifier: FYPO:0001386
Synonyms: increased haploidisation; unstable diploid
Parent terms: is a abnormal vegetative cell phenotype
Child terms with annotated genes: increased haploidization during cellular response to UV (1)
